Organism: Saccharomyces cerevisiae
Source: YeastEnrichr library GO Molecular Function 2018
Set type: genes annotated to a Gene Ontology molecular function

Genes (9):
- ANT1 (Ant1p)
- GIT1 (Git1p)
- JEN1 (monocarboxylate/H+ symporter)
- LEU5 (coenzyme A transporter)
- MRX21 (Mrx21p)
- SAL1 (Ca(2+)-binding ATP:ADP antiporter SAL1)
- TNA1 (Tna1p)
- YEA4 (Yea4p)
- YPR003C (uncharacterized protein)

Set: organic anion transmembrane transporter activity (GO:0008514)
